Gene list: GOBP_CYCLIC_NUCLEOTIDE_BIOSYNTHETIC_PROCESS
Species: Homo sapiens
Database: MSigDB 2026.2.Hs, GO biological process
Description: cyclic nucleotide biosynthetic process
Exact source: GO:0009190

Members (25):
ADCY1, ADCY10, ADCY2, ADCY3, ADCY4, ADCY5, ADCY6, ADCY7, ADCY8, ADCY9, ADCYAP1R1, CARTPT, EDNRB, GUCY1A1, GUCY1A2, GUCY1B1, GUCY2C, GUCY2D, GUCY2F, NPPA, NPPB, NPPC, NPR1, NPR2, NTSR1
